Gene list: response to uv-c
Species: Homo sapiens
Database: Harmonizome dataset GO Biological Process Annotations 2015
Description: Any process that results in a change in state or activity of a cell or an organism (in terms of movement, secretion, enzyme production, gene expression, etc.) as a result of a UV-C radiation stimulus. UV-C radiation (UV-C light) spans the wavelengths 100 to 290 nm. (Gene Ontology, GO_0010225)
Link: http://amigo.geneontology.org/amigo/term/GO:0010225
Set type: biological process

Genes (11):
BAK1, BCL3, BRCA2, DCUN1D3, ERCC5, HMGN1, MAP3K4, MDM2, POLH, WRN, YY1
